hsa-miR-711
Homo sapiens, Harmonizome dataset TargetScan Predicted Conserved microRNA Targets

microRNA 711. microRNAs (miRNAs) are short (20-24 nt) non-coding RNAs that are involved in post-transcriptional regulation of gene expression in multicellular organisms by affecting both the stability and translation of mRNAs. miRNAs are transcribed by RNA polymerase II as part of capped and polyadenylated primary transcripts (pri-miRNAs) that can be either protein-coding or non-coding. The primary transcript is cleaved by the Drosha ribonuclease III enzyme to produce an approximately 70-nt stem-loop precursor miRNA (pre-miRNA), which is further cleaved by the cytoplasmic Dicer ribonuclease to generate the mature miRNA and antisense miRNA star (miRNA*) products. The mature miRNA is incorporated into a RNA-induced silencing complex (RISC), which recognizes target mRNAs through imperfect base pairing with the miRNA and most commonly results in translational inhibition or destabilization of the target mRNA. The RefSeq represents the predicted microRNA stem-loop. [provided by RefSeq, Sep 2009] (NCBI Entrez Gene Database, 100313843)

Link: http://www.targetscan.org/cgi-bin/targetscan/vert_70/targetscan.cgi?mirg=hsa-miR-711
Set type: microRNA
Association: target gene-microRNA associations predicted using conserved miRNA seed sequences
Measurement: association by computational motif search

Genes (149):
- SEL1L3 (SEL1L family member 3)
- MUC15 (mucin 15, cell surface associated)
- NECAP1 (NECAP endocytosis associated 1)
- DCAF10 (DDB1 and CUL4 associated factor 10)
- CSTF3 (cleavage stimulation factor subunit 3)
- PADI3 (peptidyl arginine deiminase 3)
- SYNPO2 (synaptopodin 2)
- SND1 (staphylococcal nuclease and tudor domain containing 1)
- ARMC1 (armadillo repeat containing 1)
- NUP155 (nucleoporin 155)
- SP1 (Sp1 transcription factor)
- NSD3 (nuclear receptor binding SET domain protein 3)
- APBB3 (amyloid beta precursor protein binding family B member 3)
- FBXO27 (F-box protein 27)
- PTPN9 (protein tyrosine phosphatase non-receptor type 9)
- GATA2 (GATA binding protein 2)
- IHH (Indian hedgehog signaling molecule)
- LRRC15 (leucine rich repeat containing 15)
- TGIF2 (TGFB induced factor homeobox 2)
- NLRC5 (NLR family CARD domain containing 5)
- NRG2 (neuregulin 2)
- CD44 (CD44 molecule (IN blood group))
- BAZ2A (bromodomain adjacent to zinc finger domain 2A)
- HGSNAT (heparan-alpha-glucosaminide N-acetyltransferase)
- BID (BH3 interacting domain death agonist)
- CAMKK1 (calcium/calmodulin dependent protein kinase kinase 1)
- AGBL4 (AGBL carboxypeptidase 4)
- SIRT6 (sirtuin 6)
- CECR2 (CECR2 histone acetyl-lysine reader)
- GPR156 (G protein-coupled receptor 156)
- HERC3 (HECT and RLD domain containing E3 ubiquitin protein ligase 3)
- SYT1 (synaptotagmin 1)
- ZSWIM7 (zinc finger SWIM-type containing 7)
- MGAT3 (beta-1,4-mannosyl-glycoprotein 4-beta-N-acetylglucosaminyltransferase)
- DNM1L (dynamin 1L)
- DOLPP1 (dolichyldiphosphatase 1)
- SLC35E4 (solute carrier family 35 member E4)
- CREBRF (CREB3 regulatory factor)
- HTR4 (5-hydroxytryptamine receptor 4)
- TSC22D3 (TSC22 domain family member 3)
- IDE (insulin degrading enzyme)
- CILK1 (ciliogenesis associated kinase 1)
- WNT4 (Wnt family member 4)
- ZNF747 (zinc finger protein 747)
- PI4K2A (phosphatidylinositol 4-kinase type 2 alpha)
- DMTN (dematin actin binding protein)
- EHF (ETS homologous factor)
- ZBTB5 (zinc finger and BTB domain containing 5)
- PLEKHO2 (pleckstrin homology domain containing O2)
- FOXD2 (forkhead box D2)
- ZHX2 (zinc fingers and homeoboxes 2)
- DLGAP4 (DLG associated protein 4)
- VPS11 (VPS11 core subunit of CORVET and HOPS complexes)
- KLHL24 (kelch like family member 24)
- ACVR2B (activin A receptor type 2B)
- ARHGAP33 (Rho GTPase activating protein 33)
- ATOH8 (atonal bHLH transcription factor 8)
- FGF14 (fibroblast growth factor 14)
- GK5 (glycerol kinase 5)
- TRIM41 (tripartite motif containing 41)
- HNRNPD (heterogeneous nuclear ribonucleoprotein D)
- MORC4 (MORC family CW-type zinc finger 4)
- SPTLC2 (serine palmitoyltransferase long chain base subunit 2)
- CSNK1G1 (casein kinase 1 gamma 1)
- FAM234B (family with sequence similarity 234 member B)
- ZDHHC21 (zDHHC palmitoyltransferase 21)
- HIPK1 (homeodomain interacting protein kinase 1)
- TOLLIP (toll interacting protein)
- ITSN1 (intersectin 1)
- GUCY2D (guanylate cyclase 2D, retinal)
- VGLL3 (vestigial like family member 3)
- MBTPS2 (membrane bound transcription factor peptidase, site 2)
- PPP4R3B (protein phosphatase 4 regulatory subunit 3B)
- YES1 (YES proto-oncogene 1, Src family tyrosine kinase)
- OTULIN (OTU deubiquitinase with linear linkage specificity)
- EPHA7 (EPH receptor A7)
- TGFBR1 (transforming growth factor beta receptor 1)
- RNF26 (ring finger protein 26)
- PAK2 (p21 (RAC1) activated kinase 2)
- TIMM17B (translocase of inner mitochondrial membrane 17B)
- IFT54 (intraflagellar transport 54)
- CNPPD1 (cyclin Pas1/PHO80 domain containing 1)
- SLITRK4 (SLIT and NTRK like family member 4)
- CAB39L (calcium binding protein 39 like)
- IRF2BP1 (interferon regulatory factor 2 binding protein 1)
- ELFN2 (extracellular leucine rich repeat and fibronectin type III domain containing 2)
- OPALIN (oligodendrocytic myelin paranodal and inner loop protein)
- RB1 (RB transcriptional corepressor 1)
- ALPK3 (alpha kinase 3)
- BEST3 (bestrophin 3)
- NAV2 (neuron navigator 2)
- SIAH2 (siah E3 ubiquitin protein ligase 2)
- KLF13 (KLF transcription factor 13)
- IGF2 (insulin like growth factor 2)
- NICN1 (nicolin 1, tubulin polyglutamylase complex subunit)
- TET3 (tet methylcytosine dioxygenase 3)
- UBALD2 (UBA like domain containing 2)
- SAMD4A (sterile alpha motif domain containing 4A)
- RORA (RAR related orphan receptor A)
- PRR3 (proline rich 3)
- KSR2 (kinase suppressor of ras 2)
- CASK (calcium/calmodulin dependent serine protein kinase)
- MATCAP1 (microtubule associated tyrosine carboxypeptidase 1)
- LIN28A (lin-28 RNA binding posttranscriptional regulator A)
- PCDH1 (protocadherin 1)
- FAM222B (family with sequence similarity 222 member B)
- C11orf58 (chromosome 11 open reading frame 58)
- MEF2D (myocyte enhancer factor 2D)
- CDH5 (cadherin 5)
- ZCCHC14 (zinc finger CCHC-type containing 14)
- OTULINL (OTU deubiquitinase with linear linkage specificity like)
- GOLGA7B (golgin A7 family member B)
- SDC4 (syndecan 4)
- CACNG8 (calcium voltage-gated channel auxiliary subunit gamma 8)
- SLITRK1 (SLIT and NTRK like family member 1)
- KCNN4 (potassium calcium-activated channel subfamily N member 4)
- SIK1 (salt inducible kinase 1)
- DAAM2 (dishevelled associated activator of morphogenesis 2)
- MAP3K12 (mitogen-activated protein kinase kinase kinase 12)
- KDM7A (lysine demethylase 7A)
- PADI2 (peptidyl arginine deiminase 2)
- PHIP (PHIP subunit of CUL4-Ring ligase complex)
- CHD2 (chromodomain helicase DNA binding protein 2)
- MAPK1 (mitogen-activated protein kinase 1)
- CDK19 (cyclin dependent kinase 19)
- TTBK1 (tau tubulin kinase 1)
- MAFG (MAF bZIP transcription factor G)
- CCDC97 (coiled-coil domain containing 97)
- ZNF385A (zinc finger protein 385A)
- GDNF (glial cell derived neurotrophic factor)
- NUFIP2 (nuclear FMR1 interacting protein 2)
- SDC3 (syndecan 3)
- SPRY3 (sprouty RTK signaling antagonist 3)
- ERP44 (endoplasmic reticulum protein 44)
- PDK2 (pyruvate dehydrogenase kinase 2)
- MED29 (mediator complex subunit 29)
- CYB5R5 (cytochrome b5 reductase 5 (putative))
- MMP24 (matrix metallopeptidase 24)
- ADGRL1 (adhesion G protein-coupled receptor L1)
- PIK3C2B (phosphatidylinositol-4-phosphate 3-kinase catalytic subunit type 2 beta)
- PCARE (photoreceptor cilium actin regulator)
- MEX3A (mex-3 RNA binding family member A)
- ALX4 (ALX homeobox 4)
- DRP2 (dystrophin related protein 2)
- ARF3 (ARF GTPase 3)
- CALN1 (calneuron 1)
- NFIX (nuclear factor I X)
- NAV1 (neuron navigator 1)
- GTPBP1 (GTP binding protein 1)
